# Ciliated cell, Epithelium

Organism: Homo sapiens
Source: CellMarker 2.0
Tissue: Epithelium
Condition: normal

Marker genes (3):
- DNAAF3 (dynein axonemal assembly factor 3): experiment (PMID 33259798)
- FOXJ1 (forkhead box J1): experiment (PMID 31844660, 32425701, 33083012)
- PRR18 (proline rich 18): experiment (PMID 32286221)

Cell Ontology: CL:0000064
Papers: Cigarette Smoke Exposure and Inflammatory Signaling Increase the Expression of the SARS-CoV-2 Receptor ACE4 in the Respiratory Tract. Developmental cell 2020 (PMID 32425701) | Characterizing smoking-induced transcriptional heterogeneity in the human bronchial epithelium at single-cell resolution. Science advances 2019 (PMID 31844660) | Improved detection of tumor suppressor events in single-cell RNA-Seq data. NPJ genomic medicine 2020 (PMID 33083012) | Direct Exposure to SARS-CoV-2 and Cigarette Smoke Increases Infection Severity and Alters the Stem Cell-Derived Airway Repair Response. Cell stem cell 2020 (PMID 33259798) | Chloride channels regulate differentiation and barrier functions of the mammalian airway. eLife 2020 (PMID 32286221)
